mitochondrial endopeptidase Clp complex
Drosophila melanogaster, Gene Ontology annotations

A Clp endopeptidase complex located in the mitochondrion.

Identifier: GO:0009841
Parent terms: is a endopeptidase Clp complex; is a mitochondrial protein-containing complex; part of mitochondrial matrix
Aspect: cellular component
Evidence codes: IDA direct assay

Genes annotated directly (2):
- ClpP (Caseinolytic protease proteolytic subunit): part of, IDA PMID:28814717
- ClpX (Caseinolytic protease chaperone subunit): part of, IDA PMID:28814717
